# 1-phosphatidyl-1D-myo-inositol 4,5-bisphosphate metabolic process

Organism: Gallus gallus
Source: Gene Ontology annotations
Aspect: biological process
Evidence codes: IEA electronic annotation

The chemical reactions and pathways involving 1-phosphatidyl-1D-myo-inositol 4,5-bisphosphate.

Genes annotated directly (2):
- PITPNM1 (phosphatidylinositol transfer protein membrane associated 1): involved in, IEA
- TNFAIP8L3 (TNF alpha induced protein 8 like 3): involved in, IEA

Further genes annotated to more specific terms (4):
PIP4K2A, PIP4K2C, PITPNM2, SYNJ1

Identifier: GO:1902633
Synonyms: 1-phosphatidyl-1D-myo-inositol 4,5-bisphosphate metabolism
Parent terms: is a glycerophospholipid metabolic process
Child terms with annotated genes: 1-phosphatidyl-1D-myo-inositol 4,5-bisphosphate catabolic process (1); 1-phosphatidyl-1D-myo-inositol 4,5-bisphosphate biosynthetic process (3)
